# detection of temperature stimulus involved in thermoception

Organism: Drosophila melanogaster
Source: Gene Ontology annotations
Aspect: biological process
Evidence codes: IDA direct assay; IMP mutant phenotype

The series of events in which a temperature stimulus is received and converted into a molecular signal as part of thermoception.

Genes annotated directly (4):
- pain (painless): involved in, IDA PMID:18829951; IMP PMID:21909389
- brv2 (brivido-2): involved in, IMP PMID:21335241
- TrpA1 (Transient receptor potential cation channel A1): involved in, IMP PMID:18548007; IMP PMID:21909389; IDA PMID:23027824
- brv1 (brivido-1): involved in, IMP PMID:21335241

Further genes annotated to more specific terms (3):
Ncc69 subdued wwk

Identifier: GO:0050960
Synonyms: sensory detection of temperature stimulus during thermoception; sensory detection of thermal stimulus during thermoception; sensory transduction of temperature stimulus during thermoception; sensory transduction of thermal stimulus during thermoception; thermoception, sensory detection of temperature stimulus; thermoception, sensory detection of thermal stimulus
Parent terms: is a detection of temperature stimulus involved in sensory perception; part of thermoception
Child terms with annotated genes: detection of hot stimulus involved in thermoception (2); detection of cold stimulus involved in thermoception (3)
